Organism: Homo sapiens
Source: ChEA3 tissue library, fibroblast
Content: genes co-expressed with the factor in samples of this tissue

Co-expressed genes (300):
SRM, PFN1, RHOT2, CDC37, TELO2, ATAD3A, ACADVL, LMF2, TUBB6, TNFRSF12A, TUBB4B, EIF5A, SF3B4, TAGLN2, MLF2, FBXL6, DRAP1, RBM42, HGS, STUB1, GPS1, COTL1, SLC25A39, VARS1, HSPB1,
TMED9, SGTA, REEP4, TRABD, TEX14BP, HSF1, FPGS, SLC75A1, SRRT, C11orf24, PLOD3, AUP1, TPD52L2, SCYL1, CCDC124, ADRM1, TP53I13, ARHGDIA, ZDHHC8, CCDC86, PPP1R14B, ZYX, PDLIM7, PFKP, GPAA1,
HMG20B, GDI1, KLHL17, RECQL4, RAB1B, NDOR1, RNF126, PSMD3, ADISSP, LRRC45, MRPL12, RANGAP1, SLC39A13, SIGMAR1, CHMP1A, ELOVL1, PPP6R1, BOP1, PRELID1, PKMYT1, KLC2, SMTN, MYDGF, PUF60, CTU2,
STARD3, WDR1, EDC4, KDELR1, KCTD5, MRPL4, PTOV1, ARL6IP4, RIC8A, PPP5C, PAF1, FASTK, FARSA, P4HB, TUBG1, TRMT1, EHD1, RHOC, DYNC2I2, ABHD12, SMARCB1, H2AX, CXXC1, ENTPD6, TYK2,
SLC52A2, ARFGAP1, EMD, CHTF18, SDF4, CDH24, PIEZO1, ANAPC2, APMAP, MAP2K3, GRK2, EMP3, IMPDH1, AP2M1, SURF4, CHTF8, YWHAH, SLC4A2, FZR1, ACTR1A, PSMD2, TACC3, RALY, MSN, STIP1,
GTF2H4, DPP3, TAX1BP3, CAPN1, MRPL38, GAS2L1, INF2, FAAP100, HM13, DCAF15, ASCC2, TMUB1, SLC38A12, WDR46, NOL6, RPS6KA4, CSRP1, PPP1R12C, SF3A2, THOP1, ARHGEF1, TMEM184B, MOGS, TMSB10, BCAR1,
FLII, DOHH, FSTL3, MRPS34, IKBKG, RAVER1, INTS11, KLF16, U2AF2, TMEM259, TMEM109, GNB2, YKT6, AAMP, COPE, TBCB, FANCA, PES1, SLC35B2, CCND3, SNRNP70, PPP1CA, RAB5C, PRXL2B, UBALD1,
ZNF692, PTMS, SHARPIN, E2F4, ZMYND19, MAF1, GIPC1, FURIN, TRMU, TSPAN17, FOSL1, ARMC6, INO80E, LRCH4, DDX39A, TUBA1C, TBL3, TAGLN, PSMC3, LZTR1, HSPBP1, PXN, LRFN4, GTPBP6, NCLN,
RNF26, SGSM3, FANCG, ACTN1, PTBP1, MPDU1, PRKCSH, HOMER3, PDIA3, RPUSD1, FBXW5, SNAPC2, BAK1, MIIP, PNKP, BCL2L12, SEC61A1, NAGK, TAF1C, MAP7D1, SCRIB, NOP2, VCP, NPDC1, RP11-343C2.11,
TSPAN4, POLDIP2, TUBB3, GFUS, WDR6, TSC22D4, LRRC59, LIME1, AURKAIP1, TYMS, PLOD1, EFHD2, CCM2, PPP4C, GNAI2, USP5, AKT1S1, NAPA, MED15, INPPL1, MCRIP1, FADD, ERCC2, RASSF1, ADAM15,
TRAPPC1, TMED3, P3H3, AKT1, UBA1, RTEL1, SNRPB, ATP13A1, ZDHHC18, DGKZ, NEURL4, LMNA, MSTO1, CLTA, ACD, NAA10, CIZ1, SCAF1, TMEM115, WDR18, TRMT2A, CYC1, ELAC2, HDAC10, PCBP4,
RTL8C, PLK1, DLGAP4, CCDC85B, CNTROB, SART1, RPN1, SDF2L1, CEP170B, CPTP, PUSL1, BSG, PRKACA, AP2S1, PIN1, DAP, MIGA2, KIFC1, KAT2A, SSNA1, TCF19, ERF, PITRM1, CS, GANAB

Transcription factor: CENPT (centromere protein T)
